Virus-Host PPI P-HIPSTer 2020
Organism: Homo sapiens
Source: Enrichr
Each entry lists human proteins that interact, or are predicted to interact, with a virus or viral protein.

Human papillomavirus 135 minor capsid protein (gene: L2): YWHAG, YWHAE, YWHAB, YWHAQ, SFN, YWHAZ, YWHAH
Human papillomavirus 140 transforming protein (gene: E6): SRC, STAT1, BAG3, STAT3, BRCA1, GRB2, ESR1
Human papillomavirus 141 minor capsid protein (gene: L2): YWHAG, YWHAE, YWHAB, YWHAQ, SFN, YWHAZ, YWHAH
Human papillomavirus 141 transforming protein (gene: E6): SRC, STAT1, BAG3, STAT3, GRB2, ESR1
Human papillomavirus 141 major capsid protein (gene: L1): YWHAG, YWHAE, YWHAB, YWHAQ, SFN, YWHAZ, YWHAH
Human papillomavirus 142 transforming protein (gene: E6): SRC, STAT1, BAG3, STAT3, BRCA1, GRB2
Human papillomavirus 142 hypothetical protein (gene: E4): YWHAG, YWHAE, YWHAB, YWHAQ, SFN, YWHAZ, YWHAH
Human papillomavirus 142 major capsid protein (gene: L1): YWHAG, YWHAE, YWHAB, YWHAQ, SFN, YWHAZ, YWHAH
Human papillomavirus 143 minor capsid protein (gene: L2): YWHAG, YWHAE, YWHAB, YWHAQ, SFN, YWHAZ, YWHAH
Macacine alphaherpesvirus 1 myristylated tegument protein (gene: UL11): YWHAG, YWHAE, YWHAB, YWHAQ, SFN, YWHAZ, YWHAH
Human papillomavirus 145 minor capsid protein (gene: L2): YWHAG, YWHAE, YWHAB, YWHAQ, SFN, YWHAZ, YWHAH
Human papillomavirus 145 transforming protein (gene: E6): SRC, STAT1, BAG3, STAT3, BRCA1, GRB2, ESR1
Human papillomavirus 146 transforming protein (gene: E6): SRC, STAT1, BAG3, STAT3, GRB2
Human papillomavirus 146 hypothetical protein (gene: E4): YWHAG, YWHAE, YWHAB, YWHAQ, SFN, YWHAZ, YWHAH
Human papillomavirus 148 L1 (gene: L1): YWHAG, YWHAE, YWHAB, YWHAQ, SFN, YWHAZ, YWHAH
Human papillomavirus 15 early protein (gene: E6): SRC, STAT1, BAG3, STAT3, BRCA1, GRB2
Human papillomavirus 151 putative E4 product (gene: E4): YWHAG, YWHAE, YWHAB, YWHAQ, SFN, YWHAZ, YWHAH
Human papillomavirus 151 putative E6 protein (gene: E6): SRC, STAT1, BAG3, STAT3, CDK2, BRCA1, GRB2
Human papillomavirus 151 putative L2 product (gene: L2): YWHAG, YWHAE, YWHAB, YWHAQ, SFN, YWHAZ, YWHAH
Human papillomavirus 152 early protein L2 (gene: L2): YWHAG, YWHAE, YWHAB, YWHAQ, SFN, YWHAZ, YWHAH
Human papillomavirus 155 major capsid protein (gene: L1): YWHAG, YWHAE, YWHAB, YWHAQ, SFN, YWHAZ, YWHAH
Human papillomavirus 159 E7 protein (gene: E7): RB1, RBL1, RBL2, CCNB1, VARS1, ADRB2
Human papillomavirus 159 L2 protein (gene: L2): YWHAG, YWHAE, YWHAB, YWHAQ, SFN, YWHAZ, YWHAH
Human papillomavirus 167 E6 (gene: E6): SRC, STAT1, BAG3, STAT3, GRB2
Human papillomavirus 17 late protein (gene: L2): YWHAG, YWHAE, YWHAB, YWHAQ, SFN, YWHAZ, YWHAH
Human papillomavirus 171 E6: SRC, STAT1, BAG3, STAT3, ATM, GRB2, ESR1
Human papillomavirus 172 E4: YWHAG, YWHAE, YWHAB, YWHAQ, SFN, YWHAZ, YWHAH
Human papillomavirus 172 L2: YWHAG, YWHAE, YWHAB, YWHAQ, SFN, YWHAZ, YWHAH
Human papillomavirus 173 E6: SRC, STAT1, STAT3, BRCA1, GRB2
Human papillomavirus 19 late protein (gene: L2): YWHAG, YWHAE, YWHAB, YWHAQ, SFN, YWHAZ, YWHAH
Human papillomavirus 197 L1 (gene: L1): YWHAG, YWHAE, YWHAB, YWHAQ, SFN, YWHAZ, YWHAH
Human papillomavirus 197 L2 (gene: L2): YWHAG, YWHAE, YWHAB, YWHAQ, SFN, YWHAZ, YWHAH
Human papillomavirus 3 envelope protein (gene: E6): SRC, STAT1, BAG3, STAT3, ARHGEF4, ATM, GRB2
Human papillomavirus 3 early protein (gene: E6): SRC, STAT1, BAG3, STAT3, ARHGEF4, FN1, ATM, GRB2
Human papillomavirus 3 late protein (gene: L2): YWHAG, YWHAE, YWHAB, YWHAQ, SFN, YWHAZ, YWHAH
Human papillomavirus 5 minor capsid protein (gene: L2): YWHAG, YWHAE, YWHAB, YWHAQ, SFN, YWHAZ, YWHAH
Human papillomavirus 65 major capsid protein L1 (gene: L1): YWHAG, YWHAE, YWHAB, YWHAQ, SFN, YWHAZ, YWHAH
Human papillomavirus 65 E6: SRC, STAT1, BAG3, STAT3, BRCA1, GRB2
Human papillomavirus 65 E4: YWHAG, YWHAE, YWHAB, YWHAQ, SFN, YWHAZ, YWHAH
Human papillomavirus 9 late protein (gene: L2): YWHAG, YWHAE, YWHAB, YWHAQ, SFN, YWHAZ, YWHAH
